Organism: Mus musculus
Source: Rat Genome Database disease ontology annotations
Evidence codes: IAGP association of genotype and phenotype; ISO sequence orthology

Genes annotated directly (1):
- Arhgef2 (Rho/Rac guanine nucleotide exchange factor 2): IAGP from MouseDO; ISO from OMIM; ISO from ClinVar PMID:25741868

Disease: neurodevelopmental disorder with midbrain and hindbrain malformations
A syndromic intellectual disability characterized by mild microcephaly, midbrain-hindbrain malformations, decreased reflexes, impaired fine motor movements, and variable dysmorphic features that has material basis in homozygous mutation in the ARHGEF2 gene on chromosome 1q22.
Identifier: DOID:0080312
Synonyms: ARHGEF2-RELATED CONDITION; NEDMHM
Parent terms: is a autosomal recessive disease; is a syndromic intellectual disability; is a Nervous System Malformations
